Organism: Homo sapiens
Source: Harmonizome dataset HMDB Metabolites of Enzymes
Set type: metabolite
Association: protein-metabolite associations by manual literature curation
Measurement: association by literature curation

Genes (34):
APOA1, APOA4, APOA5, APOB, APOC3, APOE, CD36, CEL, CES1, CETP, CPT1A, CPT1B, CPT2, DGAT1, DGAT2, LIPA, LIPC, LIPE, LIPF, LIPG, LPL, MGLL, MOGAT1, MOGAT2, MOGAT3,
MTTP, P4HB, PLB1, PNLIP, PNLIPRP1, PNLIPRP2, PNPLA3, PNPLA4, SLC27A1

Set: TG(18:3(6Z,9Z,12Z)/22:5(7Z,10Z,13Z,16Z,19Z)/22:4(7Z,10Z,13Z,16Z))
Link: http://www.hmdb.ca/metabolites/HMDB53228
